Relations of Homo sapiens SNORD1C in curated interaction databases, through Pathway Commons

SNORD1C interacts with ILF3 (BioGRID) [PMID 22751105]; RIGI (BioGRID) [PMID 32513696]; RNA28S5 (IntAct) [PMID 27184079].